Organism: Homo sapiens
Source: GeneSigDB
Tissue: Leukemia
Study organism: Human
Platform: affy_HG-U95Av2
Source paper: PMID 12086872, Table12e1

Genes (10):
- LGR5 (leucine rich repeat containing G protein-coupled receptor 5)
- IGF2 (insulin like growth factor 2)
- CHST2 (carbohydrate sulfotransferase 2)
- LHFPL2 (LHFPL tetraspan subfamily member 2)
- PTPRM (protein tyrosine phosphatase receptor type M)
- CTNS (cystinosin, lysosomal cystine transporter)
- TRAF3IP2 (TRAF3 interacting protein 2)
- RXRA (retinoid X receptor alpha)
- AGAP1 (ArfGAP with GTPase domain, ankyrin repeat and PH domain 1)
- CLTC (clathrin heavy chain)

Signature: Leukemia_Yeoh02_13genes
Table 12e. Genes selected by CFS (chosen so that they have high correlation with the corresponding class and low correlation with each other): Novel
